Disease: paramyotonia congenita of Von Eulenburg
Species: Homo sapiens
Database: Rat Genome Database disease ontology annotations
Description: A neuromuscular disease characterized by onset in infancy or early childhood of bouts of myotonia and muscle weakness that are increased by cold exposure that has material basis in heterozygous mutation in the SCN4A gene on chromosome 17q23.3.
Identifier: DOID:0111538
Synonyms: Eulenburg disease; myotonia congenita intermittens; paralysis periodica paramyotonica; PARAMYOTONIA CONGENITA; PMC; Von Eulenburg paramyotonia congenita
Parent terms: is a autosomal dominant disease; is a myotonic disease
Evidence codes: IAGP association of genotype and phenotype

Genes annotated directly (2):
- GH-LCR: IAGP from ClinVar PMID:10366610
- SCN4A (sodium voltage-gated channel alpha subunit 4): IAGP from ClinVar; IAGP from OMIM; IAGP from ClinVar PMID:10227633; 23 more
